# inviable after spore germination, single or double cell division, elongated cell

Organism: Schizosaccharomyces pombe
Source: PomBase single-locus phenotype annotations

A phenotype in which a spore germinates to produce a cell that is elongated and undergoes one or two rounds of cell division.

Genes whose perturbation gives this phenotype (12):
- pcn1 (DNA polymerase delta processivity factor): pcn1::ura4+ (disruption, Null, microscopy) PMID:1361173
- nan1 (U3 snoRNP-associated protein Nan1): nan1delta (deletion, microscopy) PMID:23697806
- dpb2 (DNA polymerase epsilon catalytic subunit B Dpb2): dpb2delta (deletion, microscopy) PMID:12925774
- ssb1 (DNA replication factor A subunit Ssb1): ssb1delta (deletion, microscopy) PMID:9111307
- smc6 (Smc5-6 complex SMC P-loop ATPase subunit Smc6): smc6delta (deletion, microscopy) PMID:8524274
- cwf10 (GTPase Cwf10): cwf10delta (deletion, microscopy) PMID:23697806
- cdc23 (MCM-associated protein Mcm10): cdc23delta (deletion, microscopy) PMID:9745018
- smc5 (Smc5-6 complex SMC P-loop ATPase subunit Smc5): smc5delta (deletion, microscopy) PMID:10747036
- suc1 (cyclin-dependent protein kinase regulatory subunit Suc1): suc1::leu (disruption, Not assayed or wild type, microscopy) PMID:3031478
- sld3 (DNA replication pre-initiation complex subunit Sld3): sld3deltaC (partial_amino_acid_deletion, Not assayed or wild type, microscopy) PMID:21593208
- orc5 (origin recognition complex subunit Orc5): orc5::ura4+(nt246-993) (disruption, Null, microscopy) PMID:10523506
- dim1 (U4/U6-U5 snRNP complex subunit Dim1): dim1delta (deletion, microscopy) PMID:9182666

Further genes annotated to more specific terms (3):
- cyk3 (cytokinesis protein Cyk3)
- alp21 (tubulin-specific chaperone cofactor E)
- alp11 (tubulin-specific chaperone cofactor B)

Identifier: FYPO:0002724
Synonyms: inviable following spore germination, single or double cell division, elongated cell; inviable germinated spore, single or double cell division, elongated cell; lethal after spore germination, single or double cell division, elongated cell
Parent terms: is a elongated vegetative cell; is a inviable after spore germination, single or double cell division, abnormal cell shape
Child terms with annotated genes: inviable after spore germination, single or double cell division, elongated multiseptate cell (2); inviable after spore germination, single or double cell division, branched, elongated cell (2); inviable after spore germination, single or double cell division, curved, elongated cell (2)
